GO term: aspartate carbamoyltransferase activity
Species: Bos taurus
Database: Gene Ontology annotations
Description: Catalysis of the reaction: L-aspartate + carbamoyl phosphate = N-carbamoyl-L-aspartate + H+ + phosphate.
Identifier: GO:0004070
Parent terms: is a carboxyl- or carbamoyltransferase activity
Aspect: molecular function
Evidence codes: IBA biological aspect of ancestor; IEA electronic annotation

Genes annotated directly (1):
- CAD (carbamoyl-phosphate synthetase 2, aspartate transcarbamylase, and dihydroorotase): enables, IEA; IBA
